microRNA set: negative regulation of transforming growth factor beta receptor signaling pathway (GO:0030512)
Species: Rattus norvegicus
Database: miEAA, GO Annotations mature

microRNAs (1):
rno-miR-101a-3p
